microRNA set: Batf
Species: Mus musculus
Database: miEAA, TransmiR Transcription factors precursor

microRNAs (207):
mmu-let-7a-2, mmu-let-7g, mmu-let-7k, mmu-mir-100, mmu-mir-101a, mmu-mir-101b, mmu-mir-101c, mmu-mir-103-2, mmu-mir-10b, mmu-mir-1191b, mmu-mir-12180, mmu-mir-12182, mmu-mir-12183, mmu-mir-12184, mmu-mir-12185, mmu-mir-12191, mmu-mir-12192, mmu-mir-12196, mmu-mir-12198, mmu-mir-12201, mmu-mir-12204, mmu-mir-12205, mmu-mir-1249, mmu-mir-125b-1, mmu-mir-1271,
mmu-mir-129-1, mmu-mir-1291, mmu-mir-1306, mmu-mir-130b, mmu-mir-138-2, mmu-mir-142b, mmu-mir-146a, mmu-mir-149, mmu-mir-151, mmu-mir-155, mmu-mir-15a, mmu-mir-16-1, mmu-mir-1907, mmu-mir-1927, mmu-mir-1929, mmu-mir-1930, mmu-mir-1938, mmu-mir-1943, mmu-mir-1945, mmu-mir-1948, mmu-mir-1951, mmu-mir-1955, mmu-mir-1956, mmu-mir-196a-2, mmu-mir-1970c,
mmu-mir-1983, mmu-mir-199a-2, mmu-mir-214, mmu-mir-219a-1, mmu-mir-219a-2, mmu-mir-21a, mmu-mir-22, mmu-mir-23b, mmu-mir-24-1, mmu-mir-27b, mmu-mir-2861, mmu-mir-28a, mmu-mir-301b, mmu-mir-3060, mmu-mir-3064, mmu-mir-3081, mmu-mir-3083b, mmu-mir-3084-2, mmu-mir-3086, mmu-mir-30d, mmu-mir-31, mmu-mir-3108, mmu-mir-3109, mmu-mir-326, mmu-mir-331,
mmu-mir-342, mmu-mir-3473d, mmu-mir-3473e, mmu-mir-3547, mmu-mir-361, mmu-mir-3618, mmu-mir-3960, mmu-mir-3965, mmu-mir-3970, mmu-mir-3971, mmu-mir-449a, mmu-mir-449b, mmu-mir-449c, mmu-mir-491, mmu-mir-504, mmu-mir-5103, mmu-mir-511, mmu-mir-5110, mmu-mir-5113, mmu-mir-5122, mmu-mir-5129, mmu-mir-5130, mmu-mir-5131, mmu-mir-5132, mmu-mir-5136,
mmu-mir-5617, mmu-mir-5619, mmu-mir-5620, mmu-mir-5624, mmu-mir-5625, mmu-mir-5710, mmu-mir-6236, mmu-mir-6241, mmu-mir-6361, mmu-mir-6371, mmu-mir-6374, mmu-mir-6376, mmu-mir-6387, mmu-mir-6391, mmu-mir-6399, mmu-mir-652, mmu-mir-6541, mmu-mir-6546, mmu-mir-680-1, mmu-mir-6905, mmu-mir-6907, mmu-mir-6919, mmu-mir-6920, mmu-mir-6926, mmu-mir-6927,
mmu-mir-6928, mmu-mir-6933, mmu-mir-6937, mmu-mir-6944, mmu-mir-6946, mmu-mir-6948, mmu-mir-6950, mmu-mir-6957, mmu-mir-6959, mmu-mir-6961, mmu-mir-6962, mmu-mir-6964, mmu-mir-6965, mmu-mir-6967-1, mmu-mir-6967-2, mmu-mir-6973a, mmu-mir-6974, mmu-mir-6976, mmu-mir-6977, mmu-mir-6982, mmu-mir-6988, mmu-mir-6992, mmu-mir-6994, mmu-mir-6996, mmu-mir-6999,
mmu-mir-700, mmu-mir-7001, mmu-mir-7008, mmu-mir-7011, mmu-mir-7015, mmu-mir-7017, mmu-mir-7023, mmu-mir-7030, mmu-mir-7031, mmu-mir-7036b, mmu-mir-7039, mmu-mir-7041, mmu-mir-7048, mmu-mir-7050, mmu-mir-7057, mmu-mir-7058, mmu-mir-7059, mmu-mir-706, mmu-mir-7060, mmu-mir-7064, mmu-mir-7074, mmu-mir-7079, mmu-mir-7081, mmu-mir-7086, mmu-mir-7116,
mmu-mir-718, mmu-mir-7212, mmu-mir-7213, mmu-mir-7220, mmu-mir-7227, mmu-mir-7233, mmu-mir-7235, mmu-mir-760, mmu-mir-761, mmu-mir-7653, mmu-mir-7656, mmu-mir-7659, mmu-mir-7666, mmu-mir-7667, mmu-mir-7670, mmu-mir-7672, mmu-mir-7674, mmu-mir-7678, mmu-mir-7681, mmu-mir-7683, mmu-mir-7687, mmu-mir-8093, mmu-mir-8095, mmu-mir-8096, mmu-mir-8097,
mmu-mir-8098, mmu-mir-8105, mmu-mir-8115, mmu-mir-8119, mmu-mir-8120, mmu-mir-874, mmu-mir-9-2
